# negative regulation of interferon-alpha production

Organism: Rattus norvegicus
Source: Gene Ontology annotations
Aspect: biological process
Evidence codes: ISO sequence orthology

Any process that stops, prevents, or reduces the frequency, rate, or extent of interferon-alpha production.

Genes annotated directly (4):
- Nlrc3 (NLR family, CARD domain containing 3): involved in, ISO
- Nmi (N-myc (and STAT) interactor): acts upstream of or within, ISO
- Ptprs (protein tyrosine phosphatase, receptor type, S): involved in, ISO
- Havcr2 (hepatitis A virus cellular receptor 2): involved in, ISO

Identifier: GO:0032687
Synonyms: down regulation of interferon-alpha production; down-regulation of interferon-alpha production; downregulation of interferon-alpha production
Parent terms: is a negative regulation of type I interferon production; is a regulation of interferon-alpha production
Regulates: negatively regulates interferon-alpha production
